# lymphatic endothelial cell migration

Organism: Canis lupus familiaris
Source: Gene Ontology annotations
Aspect: biological process
Evidence codes: IEA electronic annotation

The orderly movement of a lymphatic endothelial cell from one site to another in the wall of a lymphatic vessel.

Genes annotated directly (1):
- LGALS8 (galectin 8): involved in, IEA

Identifier: GO:1904977
Parent terms: is a endothelial cell migration; part of lymph vessel morphogenesis
